KLF1 (KLF transcription factor 1)
Homo sapiens, ChEA3, ReMap ChIP-seq library

Content: genes near the strongest ChIP-seq peaks of the factor, merged over experiments

Putative targets (1452):
JUNB, MIR5684, PRDX2, RNASEH2A, BBC3, MIDN, CIRBP, MIR3190, ATP5F1D, NEAT1, CIRBP-AS1, CBARP, CCDC9, MIR661, MIR612, DDIT4-AS1, FAM174C, DDIT4, KLF16, MIR3189, CIC, LRRC25, REXO1, CXXC5-AS1, SLC2A1-DT,
SLC2A1, CXXC5, ERF, RAD23A, GDF15, MIR6515, RHOT2, CALR, STUB1, MALAT1, SSBP4, CCDC106, JMJD8, HOOK2, DNASE2, RHBDL1, FAAP20, FAM89B, ZNRD2, ZNRD2-DT, FARSA, PLEC, WDR24, EHBP1L1, KLF1,
ZFTRAF1, KIFC2, FARSA-AS1, ZNF581, ZNF580, MKNK2, TONSL, MIR5695, SYCE2, WDR90, GADD45GIP1, GCDH, CTDSP1, PLK3, DYNLT4, GSK3A, MAST1, TCAP, FIBP, FOXH1, CCDC85B, BTBD19, PNMT, MIR3188, PPP1R16A,
ZFP36L2, RTBDN, JUND, SLC33A2, GPT, PNPLA2, LTBP3, FBXL16, PER1, LINC01126, ZFP36, MIR6794, SNORA52, BEST2, MIR4530, PIDD1, RPLP2, CYSRT1, RNF224, SLC34A3, CTSW, CRACR2B, RNF208, MIR26B, TONSL-AS1,
RECQL4, LRRC14, TBC1D10C, FOSL1, U2AF2, METRN, PLEKHG2, LYL1, PRKCZ-AS1, CHMP2A, UBE2M, VAMP2, MZF1-AS1, ANTKMT, CD151, MIR23A, TUBB4B, MIR27A, HEXIM1, MIR24-2, MAP2K7, MIR6893, ARHGAP45, TGFBR3L, PIEZO1,
SNAPC2, EFNA2, KCNH2, DAND5, NPB, ALYREF, ZNF784, PIM3, SERTAD3, ANAPC11, MIR6807, RNU6-1238P, NOS3, CARNS1, BHLHE40-AS1, ICAM5, EFEMP2, MCRIP2, MIR6883, MIR6821, RNU5E-6P, BHLHE40, METTL26, NANOS3, STAT5A,
KISS1R, HAGHL, CCDC78, MIR1908, RMI2, HSP90AB1, LDB1, HNRNPF, LRRC8E, MIR6088, ISYNA1, MIR4505, MATCAP1, CTXN1, ICAM4, ARID3A, LRRC24, S100A5, RNA5SP463, MIR4638, C19orf73, PPFIA3, RARA-AS1, S100A6, TRIM41,
SKI, TRIM28, RNPEPL1, STOML2, BEST4, PLCD3, RN7SL525P, R3HDM4, PCYT2, RALGDS, SNORD3J, POLR2L, COPZ2, MIR152, EGFL7, MIR142, NFE2L1, PPP1CA, TSPAN4, ACBD4, MAP2K3, FADS1, ARHGDIA, SOCS1, C8orf82,
CIMIP2A, PIGO, TSPOAP1, IQCN, STARD3, ATP6V0B, ANKMY1, SLC25A22, LSM4, SLC11A1, ABHD17A, VPS28, SYNGR3, NOXO1, GFER, NOL3, B4GALT2, ZNF598, NPW, CDT1, DPH2, S100A3, ZBTB7B, MED29, LIN7B,
MZF1, PTP4A2, PRR19, DUSP28, PANO1, PAF1, ZBTB45, FKBP5, MIR4736, ISG15, TRMT1, LINC01970, WDR18, SLC16A3, PRR36, NACC1, SCYL1, PTPN6, EXOC3L1, S100A4, NDOR1, SNORD118, PCSK4, REEP6, TMEM203,
HES4, BLVRB, BTBD2, C19orf25, TRMT112, PRDX5, RNU7-1, VSIR, PPRC1, INAFM1, IER2, STX10, C12orf57, SPTBN4, PDE4A, P4HB, HEXIM2, TSPOAP1-AS1, E2F4, AGRN, MIR5188, TPRN, CHID1, MGAT4B, ADAM15,
STPG3, SQSTM1, MIR126, SUMO3, SIRT7, MIR4647, ARVCF, TANGO2, RN7SL219P, WFIKKN1, JSRP1, HYAL2, TMEM107, MIR6787, MNT, NUMBL, OAZ1, CDC37, UBC, TUSC2, PAFAH1B3, LENEP, MAPKAPK3, PTTG1IP, TUBB2A,
CISH, SH2D6, HSF4, CAPG, MYH9, FBXL18, C10orf105, ESRRA, DCST1-AS1, CCDC57, USE1, ALDOA, POLR2E, PEAK3, ABHD8, ZNF526, DDA1, DEDD2, TBC1D14, BSG, CHD4, RNF187, GPS2, RPS6KB2, NQO2,
KDM6B, LINC01011, STPG3-AS1, TBL3, MAFG, CCDC24, MILIP, CATSPERZ, AHNAK, SNORD96A, HYAL1, OCEL1, ZNHIT2, PGPEP1, APRT, PPP4C, SNORD95, PHF13, ZGLP1, MIR200CHG, MIR191, MIR425, NDUFAF3, GRIN3B, HYAL3,
NAA80, CCDC88B, RPS19BP1, FAM131A, MIR1181, RASSF1-AS1, CFL1, AURKAIP1, ATG9B, NELFB, DCST2, DCST1, ATOSB, DALRD3, GRINA, MIR200C, FLAD1, FOSL2, SLC35B2, STAT5B, PLEKHH3, NFE2, COPZ1, OSM, EFNA4,
TM7SF2, KLHL21, MXI1, PTMS, MIR141, MRPL49, KCNK7, MIR6829, FKBP2, MIR7155, FAU, FOS, ZBTB7A, NEURL4, CLCN6, RN7SL513P, PPP1R14B, TRIM7, PLP2, VEGFA, MIR1229, TSPO, CLDN6, LINC01220, PIK3R2,
PFN1, FOSB, CEND1, FRMD8, ENO3, MIR589, EIF5A, GPR137, TNFRSF12A, MLF2, MIR6847, EXOSC4, GPAA1, ABCB8, THOC6, MIR4258, LINGO3, SERTAD1, S1PR4, TRADD, RNF151, HCFC1R1, ARMC12, MTHFR, IFI30,
CKS1B, SHC1, BAD, RASSF1, CLDN9, KCTD2, FBXL8, ZMYND10-AS1, AP2A2, C21orf58, ABCA7, PIM1, PCNT, MAF1, TNRC18, RNU6-362P, CYC1, SNORA78, KCNK4, ICAM1, ATF4, PLCB3, SNHG9, RPS2, TRIB3,
NUTF2, IRF2BP2, ARRDC2, SLC52A2, PIM2, RPL18, CATSPERQ, MIR6726, SNORD38A, SPHK2, MIR6850, RPL8, ZNF692, RHOF, CENPT, DGAT1, SCRT1, MIR6737, WDR6, LINC01089, MAZ, PUSL1, ELMO3, CREB3L4, SETD1B,
MIR6855, THAP11, CD7, SLC39A1, ZNF696, RACK1, SNORA64, CSNK1D, TXNIP, UCKL1, RN7SL251P, ZNF672, PPP1R15A, CNPY4, TUBG2, SNORD46, SPN, TAF6, ACAP3, FDX2, DBP, ZNF34, IFRD2, SNORA10, STK40,
BEST1, MYO1F, OST4, AUP1, SPATA2L, PCGF1, MXRA8, CRTC2, LTC4S, HTRA2, MICALL2, MAGIX, SNORD66, PSD, WDR97, DNAJB2, CDH16, VEGFB, SCARNA12, MUS81, SNORD55, SLBP, PRRT2, LBX2, FBXL6,
RN7SKP249, RN7SL573P, LBX2-AS1, MIR5787, TNK2-AS1, SHARPIN, TUBA4A, CTSD, MIR181C, MIR4732, EMILIN1, MIR4653, CDC42EP4, DQX1, NCLN, HMBS, MIR144, MINCR, MIR181D, AQP1, MIR6848, MIR451A, TLCD1, AGPAT2, C11orf68,
FBXL15, VPS9D1-AS1, SLC25A11, SLC39A4, RPS8, RNU6-927P, TLX2, GBGT1, MIR92B, MIR6747, RNF167, DRAP1, MUC1, ZNF276, VGF, CNTNAP1, ESS2, SLC25A45, VPS9D1, AP1S1, LYPLA2, NEK8, PYGO2, FGFRL1, MIR6751,
FANCG, MRPL58, RPS6KB2-AS1, ZMYND10, MAP3K14-AS1, DNAJC4, RNU6-1219P, GPX4, GNAI2, MIR6727, RN7SL395P, MCAT, ZFP36L1, SCNN1D, RRAD, GATA1, UCKL1-AS1, LAG3, BTG2-DT, BTG2, CCDC142, TTC31, ZNF517, ADAM8, RNU6-1243P,
MBLAC1, IMPDH2, SLC29A1, DNAJB12, HMGA1, SLC7A5, ATP5PD, BLOC1S4, ZNF512B, SLC35A2, CNN2, TRPT1, EFNA3, PPP1R1B, NDUFB10, TMEM129, JTB, ZNF213, NUDT22, MIR4666A, TBC1D17, CIAO3, HDDC3, TACC3, UNC45A,
H2AX, RNU6-2, MIR6835, TMEM259, GSC2, CCR10, LINC02288, KHK, SH2B1, TUFM, SACK1E, FMNL1, DVL1, ABCC4, PRICKLE3, LINC01786, HDAC6, ACAP1, LINC01768, RAB3IL1, SYVN1, PNKP, UBE2J2, SMIM1, AKT1S1,
ACTB, ZMIZ1-AS1, TLCD3B, JADE2, HNRNPA1, ERBB2, CAPN10-DT, NHERF2, CAPN10, CBX5, ZMIZ1, SNORD4B, LINC02692, TTLL12, PTGDS, GALE, POLD1, PTMA, RIPK1, MIR6808, MRPL12, PAGR1, SNORD42A, MIR328, YBX2,
CYB561D2, SEMA3B-AS1, PDLIM7, EMID1, IRF2BPL, MCM7, SEMA3B, MIR1909, NPRL2, AP4M1, FAM53B-AS1, PLEKHA4, SREBF1, DBN1, PRMT1, RGS9BP, KCNN4, ANKRD27, YWHAG, MIR4721, PRR7-AS1, PRR7, HBA1, MRPL53, HBA2,
SNORD4A, CUEDC2, FLOT2, SLC27A5, PRAM1, ZNF487, PHB2, EEF1G, RPL3L, HCN2, IRF3, HCFC1, RNU6-9, TMEM88, MIR7109, BCL2L12, C3orf18, EMG1, ZNF213-AS1, DUS3L, TMEM187, PTPRCAP, PDZK1IP1, SLC25A10, MED16,
TAS1R3, H2BC26, CLCF1, ANO8, CARD19, MRFAP1L1, GTPBP3, ZNF414, TNK2, HCFC1-AS1, KLF10, ASIC4, CLCN2, H2AC25, POLR2H, MIR5088, ZC3H10, CASTOR1, ESYT1, HBZ, SSNA1, TBC1D24, PTOV1-AS2, HBQ1, GATD1,
ANAPC2, TIMM44, HBM, KLF9, MIR6872, NPRL3, TBX6, ZNF837, RPL41, IRF1, C2CD2L, MIR5189, FTH1, CSTB, DUSP1, TRIM46, LCNL1, INTS11, CPTP, THEMIS2, FSTL3, NBEAL2, KRTCAP2, MGAT3, HEMK1,
AGBL5-IT1, ADAMTSL5, TRMT2A, RNU6-195P, CA11, NUDT19, SNORD42B, ZNF205, ID1, MYMX, NTMT1, VIL1, MIR153-1, LINC01816, MRPL34, NFKBIE, PPIL2, PBXIP1, OGDH, RNU6-761P, THAP3, MIR3193, EHD1, RPS16, RANBP1,
MIR4750, RRP1, NAPSA, ODAD1, CBFA2T3, LSMEM2, TUBA4B, PITHD1, SUPT5H, RPS5, FADS2, ELOA-AS1, BORCS6, TRIP10, RNA5SP473, TSSK2, ZNF497, GRK6, SPAG7, MIR4754, MIR4749, LPAR5, EIF4G1, H4C5, GPR108,
TMEM258, EMP3, MPG, DHRS13, FEN1, MIR146B, SMIM29, GP1BA, MIR6816, MIR4761, MIR611, RPL23A, FERMT3, PPP1R27, TPGS1, PLA2G15, MIR6791, LINC01962, PFN3, LRRC71, H2BC7, SURF2, MIR130B, SURF1, CATSPERH,
RHBDF1, NTN3, MIR1244-1, H2AC7, FAM222B, VPS51, MIR301B, MOGS, ESRP2, CCDC12, CATIP-AS1, CYB5D1, GLB1L, STK16, ERCC1, RN7SL574P, SAMD10, RAB40C, ASIC3, MIR192, GABARAP, PTOV1-AS1, LCN12, ERAL1, MIR194-2,
ABCB6, H3C4, SLC34A1, MCRIP1, SH2D3C, LINC00656, CEBPB, LAPTM5, MIR106B, H4C8, ZNF865, RARA, MIR6786, GLI4, NRTN, IBA57, RN7SL541P, F12, MIR93, ARMC5, PTOV1, ZNF395, CHAC1, SUPT4H1, IBA57-DT,
TMEM115, MVP, RAB34, CPSF1, MIR25, RMND5B, SNORD36C, MIR6864, ADCK5, SEPTIN5, ELP5, TMUB1, GP1BB, SH3BP5L, CEBPB-AS1, PKM, SLC2A4, SWSAP1, MTX1, FASTK, CTDNEP1, SNORD36A, SERPINE1, GZMM, PTK2B,
LINC01424, TRIM35, PYCR1, ATP8B3, FAM78A, MIR3124, JPT2, PHF23, PTK6, SNORD36B, CDK9, MIR3960, ZMYND8, MIR6865, MIR194-2HG, NR2F6, THBS3, SH3BP2, ADM5, ZNF771, VCP, UBE2G2, DGCR2, MIR7152, ETFB,
MARCHF9, SNORD24, PRPF6, LINC01273, ITGB2-AS1, VPS11, PPP1R35, ATN1, PEX10, RAB13, DOK3, DENND4B, AGAP3, SAMD1, BACC1, TMBIM1, RNU7-103P, LSM10, CD82, CAMKK1, CDK4, DAZAP1, CD68, CAPNS1, MIR185,
QPRT, HRC, MIR4672, CIAO2B, AIF1L, BCOR, CES2, GET3, CYB561, INF2, RPL7A, OGG1, CLDND2, LINC01353, SNAI3, MED22, HSF1, ELF4, SNORA67, JMJD6, METTL23, AAAS, MPDU1, MCOLN1, MIR195,
B3GNT9, BOP1, NME4, SNORD10, MIR202HG, TNP2, RPS6KA4, SEPTIN1, MIR3615, MIR497, NHERF1, TMEM143, LRCH4, SLC26A1, BICDL2, NRSN2-AS1, MADCAM1, SYNGR4, ZFAND2B, C1orf174, MIR202, SCAMP4, RNU6-510P, LINC01134, SNORA48,
APC2, SLC4A2, RPS19, FTL, UBTF, SNORA77B, RER1, SRMS, DNAJB14, CNPPD1, GREP1, MORN1, ADAT3, RN7SL499P, PNPLA6, FNDC11, LINC00963, FHL3, RXFP4, TAL1, RNASEK-C17orf49, SF3A3, TUT1, CDK5, C9orf50,
TMEM145, ARL16, PPCDC, MST1, RNF123, RNF166, TFAP4, RNASEK, TXNRD2, CTU2, ALOX12-AS1, HGS, FBXO24, RNA5SP468, CPT1C, COMT, PGAP6, PERM1, NRSN2, USP5, SCO2, S100P, CDCA3, EIF4A1, APEH,
CTSB, ZFPL1, ZNF628, CDCA5, MIR497HG, SERPINB6, PLPPR2, DOK1, ZFPM1, H2AZ1, PHF19, GET4, PIP4P1, EMD, DDX41, CCNL2, COPS6, RAB11FIP1, FBXL12, DPAGT1, RNU2-23P, SLC1A5, UBL5, PNP, TERC,
RNY3P8, PRX, TRAF4, MIR6750, PRMT2IP, RNU6-29P, ST3GAL2, CPT1A, PCYOX1L, GRPEL2-AS1, POLR2I, LINC02166, NAB2, GJD3, PHYKPL, POLR3GL, DCAF11, RGS14, DVL2, GMPPA, FAHD1, ANKRD34A, MIR4321, HAGH, SLCO4A1,
PPM1F, H2BC8, C8G, H4C4, ZMYND19, LINC02481, MIR638, NRL, H2AC8, TRIP6, SLC4A1, TGFB1I1, NEMP1, PCOLCE, FLNA, C5AR2, SDF2L1, UBAC1, KRI1, ATG4D, MIR6875, ISOC2, MIR29B2CHG, RETREG2, SH2D3A,
LONP1, BICDL3P, ANKRD13D, RN7SL265P, E4F1, DNM2, P2RX6, TCEA2, MICOS13, C19orf67, CATSPERD, PAXX, ZDHHC8, PCK2, SNORA80B, OPLAH, SOX18, YBEY, KHDC4, ANKZF1, ZP3, MCM3AP, SPACDR, ATG9A, TBCB,
FBXW5, ALAD, S100A2, SLC22A31, LDHD, PCOLCE-AS1, RPL10, RNU6-487P, TULP2, SLC35G6, NKG7, WDR83OS, EPN1, CBX4, HES7, WRNIP1, EDC4, ITGB7, ING1, SETD5, PCNA, HSD11B1L, MPV17L2, CDS2, ACTRT3,
MIR647, EXD3, NOXA1, MTA2, DHX34, USP21, GADD45A, CYP4A22-AS1, AK1, LINC00853, FIZ1, EML3, C1orf167, CDC34, TREX1, RN7SL380P, CARS2, MLXIP, ROM1, TYMP, SLC35F6, CENPA, CHMP4A, C1QTNF12, RN7SL262P,
SDF4, B3GALT6, A1BG, IPO13, RPS15, NOP2, MIR6797, GNB2, MIR6773, MIEF1, YPEL3, LINC01977, ADAMTS10, KIF22, SCARNA11, MIR5093, NAPA-AS1, KPTN, AGBL5-AS1, RENBP, PGP, AMH, TMC8, RN7SL752P, MDP1,
BBLN, MGAT3-AS1, MFSD11, LMAN2, TRPM4, EPOR, PA2G4, PRR34, SPACA4, KLF3, MIRLET7BHG, HYOU1, PRR34-AS1, CLIP2, CLDN7, THUMPD3-AS1, KLF3-AS1, PPM1M, TMC6, LINC03040, MIR636, NR4A1, FLT3LG, ABHD11, BCL6B,
PLXND1, OXLD1, MIR6749, MOSPD3, SIRT3, H4C1, PPOX, NUCB1, SLC7A4, ODC1, C3, H3C1, DRC10, TMEM230, MAFF, SP7, POU2F2, TPCN1, ITGB2, CDKN2D, RNF225, CCDC137, MIR3202-1, APEX1, YIF1B,
PSMD13, CTF1, UTP11, FBXL19, OSGEP, SNORA80C, N4BP3, ATP6V0C, STX1A, FBXL19-AS1, RNF126, SYP-AS1, LINC01132, NLRP6, SRSF2, BCL7C, ZBTB4, GAMT, GLYCTK, TRIR, MIR4487, NEDD8, NEDD8-MDP1, GMPR2, LGI4,
NDUFA11, HGH1, AGAP2, PPP1R13L, SH2B3, SRRT, NHLRC4, PIGQ, WDR82, A1BG-AS1, KCNN1, POLR2A, MIR1914, MIRLET7G, PCGF3, H4C2, FXYD1, NAT14, MIR6782, NCAPH2, PRSS57, MIR649, ZNF358, SLC6A9, SLC49A3,
KLF11, RASA3, POLR1G, UFC1, MYNN, UROD, MIR6768, BRICD5, CD79A, BRF2, ELAVL3, DPH7, FXYD7, LMF2, H1-1, DECR2, LINC01311, TSSK4, GAPDH, TM9SF1, TMEM151B, HECTD3, STRN4, MIR762, VMAC,
SS18L2, TSNAXIP1, PEAR1, DNASE1L2, GATA2, NFIX, RANBP10, CCDC9B, FOXO3, MGAT1, SESN2, LINC01004, CIMAP1B, NTRAS, B3GAT3, NAPA, ITPKC, PRR22, RN7SL466P, CORO1B, MIR4710, ARMC7, SPATA25, CTSA, KDELR1,
WBP1, ZNF775, THAP7, KCNK6, VKORC1, GATA2-AS1, RNU7-140P, ZNF778, PHPT1, RARG, ZSWIM1, FLCN, SNORA70, THAP7-AS1, SMG9, BRPF1, P2RX1, RNF215, FPGS, MIR6775, MYADML2, CIDEB, LTB4R, SARAF, WDR83,
EPS8L3, MAN2B1, RCCD1, GJC2, NEURL2, EPB41, CCND3, TCP11L2, REPIN1, FKRP, RNU6-564P, MIR1238, KANK3, TWF2, LINC01843, ADGRG3, IZUMO4, MAMDC4, SYP, SLC39A13, LEPROTL1, CD52, FADS3, SECTM1, TAF8,
PLCB2, APMAP
